Gene set: MP:0003149 abnormal tectorial membrane morphology
Species: Mus musculus
Database: Enrichr library MGI Mammalian Phenotype 2017
Set type: genes associated with a phenotype

Genes (25):
- S1pr2 (sphingosine-1-phosphate receptor 2)
- Pou1f1 (POU domain, class 1, transcription factor 1)
- Col9a1 (collagen, type IX, alpha 1)
- Slc12a2 (solute carrier family 12, member 2)
- Tpo (thyroid peroxidase)
- Tmc1 (transmembrane channel-like gene family 1)
- Tshr (thyroid stimulating hormone receptor)
- Grxcr1 (glutaredoxin, cysteine rich 1)
- Kcnj10 (potassium inwardly-rectifying channel, subfamily J, member 10)
- Tectb (tectorin beta)
- Otoa (otoancorin)
- Thrb (thyroid hormone receptor beta)
- Slc26a4 (solute carrier family 26, member 4)
- Otog (otogelin)
- Espn (espin)
- KCNE1B
- Tecta (tectorin alpha)
- Igf1 (insulin-like growth factor 1)
- Duox2 (dual oxidase 2)
- Hpn (hepsin)
- Apoe (apolipoprotein E)
- Col11a2 (collagen, type XI, alpha 2)
- Myo15a (myosin XVA)
- Kcnq1 (potassium voltage-gated channel, subfamily Q, member 1)
- Oc90 (otoconin 90)
